# RALOXIFENE HYDROCHLORIDE

Organism: Homo sapiens
Source: DSigDB
Evidence: approved drug, PubChem bioassay activity

Targets (31):
- ABCB1 (ATP binding cassette subfamily B member 1)
- ALDH1A1 (aldehyde dehydrogenase 1 family member A1): Potency 2.8184 uM; Potency 3.5481 uM
- APAF1 (apoptotic peptidase activating factor 1)
- AR (androgen receptor): Potency 21.8724 uM
- CYP19A1 (cytochrome P450 family 19 subfamily A member 1): Potency 0.0043 uM; Potency 0.0119 uM
- CYP3A4 (cytochrome P450 family 3 subfamily A member 4): Potency 2.5119 uM
- DRD3 (dopamine receptor D3)
- ESR1 (estrogen receptor 1): IC50 0.00037 uM; IC50 0.00072 uM; Potency 0.0013 uM; Ratio Potency (uM) 0.00182629 uM
- ESR2 (estrogen receptor 2): IC50 0.00037 uM; IC50 0.00432 uM; IC50 0.043 uM
- GBA1 (glucosylceramidase beta 1): Potency 10.0 uM
- GFER (growth factor, augmenter of liver regeneration)
- GMNN (geminin DNA replication inhibitor): Potency 11.2202 uM
- HSPB1 (heat shock protein family B (small) member 1): Ratio Potency (uM) 51.8676 uM
- IDH1 (isocitrate dehydrogenase (NADP(+)) 1): Potency 18.3564 uM
- KCNH2 (potassium voltage-gated channel subfamily H member 2): Potency 12.5893 uM
- KCNQ1 (potassium voltage-gated channel subfamily Q member 1)
- MAP4K2 (mitogen-activated protein kinase kinase kinase kinase 2)
- MDM2 (MDM2 proto-oncogene)
- MDM4 (MDM4 regulator of p53)
- MPHOSPH8 (M-phase phosphoprotein 8): Potency 19.9526 uM
- NR1H4 (nuclear receptor subfamily 1 group H member 4): Potency 44.6684 uM
- NR1I2 (nuclear receptor subfamily 1 group I member 2): Potency 28.1838 uM
- NR3C1 (nuclear receptor subfamily 3 group C member 1): Potency 39.8107 uM
- P4HB (prolyl 4-hydroxylase subunit beta): AC50_uM 45.26 uM
- PIP4K2A (phosphatidylinositol-5-phosphate 4-kinase type 2 alpha)
- PPARD (peroxisome proliferator activated receptor delta): Potency 33.4889 uM
- PPARG (peroxisome proliferator activated receptor gamma): Potency 15.4845 uM; Potency 29.847 uM; Potency 39.8107 uM
- RXRA (retinoid X receptor alpha): Potency 25.1189 uM
- TDP1 (tyrosyl-DNA phosphodiesterase 1): Potency 16.7889 uM
- TP53 (tumor protein p53): Potency 29.8493 uM; Ratio Potency (uM) 31.618 uM; Potency 61.1306 uM; Ratio Potency (uM) 63.5221 uM
- UBE2N (ubiquitin conjugating enzyme E2 N)
